Organism: Homo sapiens
Source: Harmonizome dataset ENCODE Histone Modification Site Profiles
Set type: histone modification site profile
Association: gene-histone modification site profile associations by modification of histone near gene in cell line
Measurement: histone DNA-binding by ChIP-seq

Genes (157):
ACY3, ANKRD30BL, ARHGAP39, CADPS, CALN1, CCDC166, CD7, CDC27, CMA1, CTBP1, CTBP1-DT, DNAAF5, EDF1, HSPA2, INSL4, KDM3A, LEP, LINC00273, LINC00304, LOC100128398, LOC100190940, LOC100506321, LOC100506730, LOC401320, LOC644554,
MIR3177, MIR3620, MIR3648-1, MIR3687-1, MIR3689A, MIR3689B, MIR3689C, MIR3689D1, MIR3689D2, MIR3689E, MIR3689F, MIR3916, MIR4273, MIR4457, MIR504, MIR663A, MIR663B, MIS12, MLLT10P1, NOS3, OR10H3, OR2T1, OR4D5, OR4K17, PCDHA1,
PCDHA2, PCDHA3, PCDHB14, PCDHB15, PCDHB18P, PCDHB19P, PCDHGA1, PCDHGA10, PCDHGA11, PCDHGA12, PCDHGA2, PCDHGA4, PCDHGA5, PCDHGA6, PCDHGA7, PCDHGA8, PCDHGA9, PCDHGB2, PCDHGB3, PCDHGB4, PCDHGB5, PCDHGB6, PCDHGB7, PCDHGB8P, PRKAR1B,
PRSS38, RANBP17, RNF130, ROCK1P1, RP9P, SERPINA12, SLC25A2, SLC45A2, SNORD115-2, SNORD115-3, SNORD116-1, SNORD116-10, SNORD116-2, SNORD116-3, SNORD116-4, SNORD116-5, SNORD116-6, SNORD116-7, SNORD116-8, SNORD116-9, SNORD12, SNORD12B, SNX16, SNX32, SOX30,
ST20-AS1, ST20-MTHFS, SUB1, TAF7, TEX22, TIGD7, TMED1, TTYH1, TUG1, UBE2QL1, YPEL3, ZFP2, ZFP37, ZNF117, ZNF12, ZNF134, ZNF154, ZNF181, ZNF195, ZNF24, ZNF274, ZNF300, ZNF300P1, ZNF302, ZNF354C,
ZNF404, ZNF432, ZNF440, ZNF454, ZNF473CR, ZNF506, ZNF540, ZNF544, ZNF568, ZNF583, ZNF586, ZNF594, ZNF599, ZNF600, ZNF606, ZNF610, ZNF627, ZNF663P, ZNF667, ZNF669, ZNF708, ZNF71, ZNF75A, ZNF75D, ZNF766,
ZNF772, ZNF776, ZNF8, ZNF829, ZNF835, ZNF879, ZSCAN12P1

Gene set: H3K9me3_MCF-7_hg19_1
